# intron homing

Organism: Saccharomyces cerevisiae S288C
Source: Gene Ontology annotations
Aspect: biological process
Evidence codes: IEA electronic annotation; IMP mutant phenotype; TAS traceable author statement

Lateral transfer of an intron to a homologous allele that lacks the intron, mediated by a site-specific endonuclease encoded within the mobile intron.

Genes annotated directly (4):
- AI2 (intron-encoded reverse transcriptase aI2): involved in, IMP PMID:14612420
- AI4 (intron-encoded DNA endonuclease aI4): involved in, IMP PMID:2536592; IEA
- AI5_ALPHA (intron-encoded DNA endonuclease aI5 alpha): involved in, IEA
- SCEI (intron-encoded endonuclease I-SceI): involved in, TAS PMID:10357855

Further genes annotated to more specific terms (1):
- AI1 (intron-encoded reverse transcriptase aI1)

Identifier: GO:0006314
Parent terms: is a DNA recombination
Child terms with annotated genes: homing of group II introns (2); movement of group I intron (1)
